interleukin-1 receptor antagonist activity
Rattus norvegicus, Gene Ontology annotations

Blocks the binding of interleukin-1 to the interleukin-1 receptor complex.

Identifier: GO:0005152
Synonyms: IL-1ra
Parent terms: is a cytokine receptor binding; is a interleukin-1 binding; is a receptor antagonist activity
Child terms with annotated genes: interleukin-1 type I receptor antagonist activity (1); interleukin-1 type II receptor antagonist activity (1)
Aspect: molecular function
Evidence codes: IBA biological aspect of ancestor; ISO sequence orthology

Genes annotated directly (1):
- Il1rn (interleukin 1 receptor antagonist): enables, IBA; ISO
